Organism: Xenopus laevis
Source: Alliance of Genome Resources disease annotations
Evidence codes: IEA electronic annotation

Associated genes (2):
- piezo2.S (piezo-type mechanosensitive ion channel component 2 S homeolog): implicated via orthology, IEA based on PIEZO2 (Hsa)
- piezo2.L (piezo-type mechanosensitive ion channel component 2 L homeolog): implicated via orthology, IEA based on PIEZO2 (Hsa)

Further genes annotated to more specific terms (4):
kcnn4.L piezo1.L piezo1.S kcnn4.S

Disease: dehydrated hereditary stomatocytosis
A hemolytic anemia characterized by altered intracellular cation content and cellular dehydration of erythocytes resulting in increased mean corpuscular hemoglobin concentrations and altered cell shapes.
Identifier: DOID:0111575
Synonyms: desiccytosis gardos; DHS; hereditary desiccytosis; hereditary xerocytosis; xerocytosis gardos
Parent terms: is a congenital hemolytic anemia
Child terms with annotated genes: dehydrated hereditary stomatocytosis 1 (2); dehydrated hereditary stomatocytosis 2 (2)
